Organism: Homo sapiens
Source: Enrichr library Rummagene transcription factors
Set type: gene sets mined from supplementary tables of open-access papers
Resource: https://rummagene.com/

Genes (306):
LIN28A HOXA11 HMBOX1 LHX5 ID3 ILF2 HMX1 HHEX GSC MAF GCM1 HOXC6 HOXA10 LBX2 FOXD4L1 KLHL21 HIF3A LHX9 KLF7 FUBP1 HAND1 HESX1 HMGB1 FOXG1 LMX1A
FOXD1 FOXD4L3 ZNF831 FOXD4L6 HLF IRF6 HNF4G GTF3C5 IRX3 HOXB4 ILF3 FOXP2 LTN1 HOXD12 JUNB IKZF1 HMX2 GRHL1 KAT7 KLF6 MAFF HIF1A IRX4 IKZF5 LMO7
LDB2 HNF4A MECOM HOPX GLI2 MANSC1 HDX FOXL2 KMT5B HSF2 FOXD4 LMO3 HDAC2 GATA1 FOXJ3 KLF11 FOXS1 MAX IRF4 FOSL2 IRF8 FOXN2 FOXE3 HR HOXC5
LZTR1 IRX1 ISX GTF2E1 HEYL ID1 FOXJ1 HIRA GTF2H1 GATA6 GSC2 IFT172 KDM4F HCFC2 FOXA3 HMGB2 JARID2 KLF12 INSM1 HMGXB3 MAPK8IP1 FOXK2 HOXB7 KCNIP3 MAML3
FOXF1 GATA4 KAT6B HOXB8 MECP2 GTF2A1 KLF14 HOXC9 KLF2 L3MBTL1 HDAC4 GTF2H3 KLF8 KLF5 HOXA1 GTF2H2 GCM2 KMT2A HOXD13 HES7 HDAC1 HSF2BP LHX4 HES2 GSX1
FOXD2 GTF3C1 IER2 HMGA1 LMO4 LZTS1 GTF2A2 IRF9 KLF3 GTF2E2 IKZF2 HMG20B GTPBP1 HOXD11 HIVEP1 MED1 HMGA2 GFI1 MAMLD1 KDM5C GTF2I IRF3 HMX3 HEXIM1 GLI3
KLF4 HOXB6 FOXM1 LBX1 HOXD8 GTF3C3 HLTF GLI1 FOXP1 IKZF3 KLHL5 FOXA2 GSX2 HOXC13 ISL2 KLF13 HIC1 HLX IGHMBP2 GABPA HES5 KDM4E LARP1 INTS4 KLF1
LHX6 HSF4 FOXJ2 KIAA0040 KLF10 FOXF2 HSF1 LEF1 HIVEP2 KLF16 GTF2H2C HOXA9 LMO1 FOXC2 KAT2A MBD2 HOXB9 FOXQ1 HOXA3 HOXD1 HES1 HOXD4 HSFY2 FOXE1 HOXB2
FOXP3 HOXC11 KDM3B FOXO4 IRF1 HNF1A GTF3C2 FOXA1 HSFY1 IRX2 HAND2 GTF2F2 KEAP1 FOSL1 FOXN3 KDM4C MAFK LAS1L GBX1 GLIS2 KLF9 GTF3A FOXB1 HOXC12 LSR
LHX2 LDOC1 HOXC10 KLF15 GTF2A1L ID4 MBD1 FOXL1 HOXA5 HOXA13 GATA5 HOXC4 LIMA1 MBNL2 HOXA4 HOXA7 LHX1 HOXB13 HOXD10 HOXD9 LRRC14 IRX5 MBD4 HNF1B HES6
GATA2 KMT2D GTF2B HMGN2 HEY2 GTF2H4 LMX1B HOMEZ ID2 GATA3 JUND LITAF ISL1 IRF5 HOXC8 FOXH1 HOXB1 HOXD3 FOXN1 KAT5 LHX3 IRF2 GTF3C4 HOXB5 FOXD3
FOXO1 GTF2F1 JMJD4 JUN FOXD4L5 GABPB1 FOXD4L4 INSM2 HIC2 KDM4D GBX2 MAFG MAZ HOXA2 KAT6A GFI1B FOXI1 IRX6 LHX8 HEY1 HOXB3 LYL1 FOXC1 LMO2 GLIS1
HOXA6 MAFB LDB1 GTF2H2C_2 IRF7 FOXO3

Gene set: PMC10127334-12920 2023 1521 MOESM2 ESM.docx-0-FOSB FOSB
Study: PMC10127334
